Organism: Drosophila melanogaster
Source: Alliance of Genome Resources disease annotations
Evidence codes: IEA electronic annotation

Associated genes (1):
- Rca1 (Regulator of cyclin A1): implicated via orthology, IEA based on FBXO43 (Hsa)

Disease: spermatogenic failure 64
A spermatogenic failure characterized by male infertility due to oligoasthenoteratozoospermia or nonobstructive azoospermia that has material basis in homozygous or compound heterozygous mutation in the FBXO43 gene on chromosome 8q22.2.
Identifier: DOID:0112353
Synonyms: SPGF64
Parent terms: is a autosomal recessive disease; is a spermatogenic failure
